Organism: Escherichia coli K-12 MG1655
Source: iModulonDB, dataset precise278
Method: independent component analysis of an RNA expression compendium
Expression variance explained: 0.00%

Member genes:
- thrA (b0002): fused aspartate kinase/homoserine dehydrogenase 1 [Amino acid transport and metabolism]
- entC (b0593): isochorismate synthase EntC [Coenzyme transport and metabolism]
- fur (b0683): DNA-binding transcriptional dual regulator Fur [Transcription]
- flu (b2000): CP4-44 prophage; self recognizing antigen 43 (Ag43) autotransporter [Cell wall/membrane/envelope biogenesis]
- yeeR (b2001): CP4-44 prophage; inner membrane protein YeeR [Post-translational modification, protein turnover,and chaperones]
- yeeS (b2002): CP4-44 prophage; RadC-like JAB domain-containing protein YeeS [Amino acid transport and metabolism]
- menF (b2265): isochorismate synthase MenF [Coenzyme transport and metabolism]
- serB (b4388): phosphoserine phosphatase [Amino acid transport and metabolism]

iModulon: flu-yeeRS iModulon
Function: Genes in CP4-44 prophage
Category: Biological Enrichment
